Organism: Homo sapiens
Source: Enrichr library Transcription Factor PPIs
Set type: proteins that physically interact with the named protein or belong to its complex

Genes (113):
- NAA16 (N-alpha-acetyltransferase 16, NatA auxiliary subunit)
- GSK3A (glycogen synthase kinase 3 alpha)
- SMC1A (structural maintenance of chromosomes 1A)
- GFAP (glial fibrillary acidic protein)
- E2F4 (E2F transcription factor 4)
- SOX8 (SRY-box transcription factor 8)
- HDAC2 (histone deacetylase 2)
- SMAD3 (SMAD family member 3)
- TRIB2 (tribbles pseudokinase 2)
- IL6 (interleukin 6)
- NFYA (nuclear transcription factor Y subunit alpha)
- MAF (MAF bZIP transcription factor)
- ATF2 (activating transcription factor 2)
- DDIT3 (DNA damage inducible transcript 3)
- CTNNB1 (catenin beta 1)
- RASGRF1 (Ras protein specific guanine nucleotide releasing factor 1)
- XRCC5 (X-ray repair cross complementing 5)
- CDKN3 (cyclin dependent kinase inhibitor 3)
- CEBPD (CCAAT enhancer binding protein delta)
- FLT3 (fms related receptor tyrosine kinase 3)
- MAX (MYC associated transcriptional regulator X)
- MAPK8 (mitogen-activated protein kinase 8)
- AKAP9 (A-kinase anchoring protein 9)
- DBP (D-box binding PAR bZIP transcription factor)
- XRCC6 (X-ray repair cross complementing 6)
- MPP2 (MAGUK p55 scaffold protein 2)
- PKN2 (protein kinase N2)
- RPGRIP1 (RPGR interacting protein 1)
- ZNF45 (zinc finger protein 45)
- SUMO3 (small ubiquitin like modifier 3)
- SMARCA4 (SWI/SNF related BAF chromatin remodeling complex subunit ATPase 4)
- AR (androgen receptor)
- UBC (ubiquitin C)
- CDX1 (caudal type homeobox 1)
- MYC (MYC proto-oncogene, bHLH transcription factor)
- MAPK1 (mitogen-activated protein kinase 1)
- PARP1 (poly(ADP-ribose) polymerase 1)
- MTA1 (metastasis associated 1)
- VDR (vitamin D receptor)
- AK5 (adenylate kinase 5)
- E2F2 (E2F transcription factor 2)
- VPS72 (vacuolar protein sorting 72 homolog)
- CREBBP (CREB binding lysine acetyltransferase)
- ELAVL1 (ELAV like RNA binding protein 1)
- EDF1 (endothelial differentiation related factor 1)
- ZEB2 (zinc finger E-box binding homeobox 2)
- MRTO4 (MRT4 homolog, ribosome maturation factor)
- SMAD4 (SMAD family member 4)
- FUT1 (fucosyltransferase 1 (H blood group))
- EWSR1 (EWS RNA binding protein 1)
- SUMO2 (small ubiquitin like modifier 2)
- SMARCA2 (SWI/SNF related BAF chromatin remodeling complex subunit ATPase 2)
- HNRNPC (heterogeneous nuclear ribonucleoprotein C)
- TCF7L2 (transcription factor 7 like 2)
- ACTN1 (actinin alpha 1)
- TGFB2 (transforming growth factor beta 2)
- SFPQ (splicing factor proline and glutamine rich)
- NR3C1 (nuclear receptor subfamily 3 group C member 1)
- RARB (retinoic acid receptor beta)
- RUNX1 (RUNX family transcription factor 1)
- CDKN1A (cyclin dependent kinase inhibitor 1A)
- EP300 (EP300 lysine acetyltransferase)
- E2F3 (E2F transcription factor 3)
- KAT5 (lysine acetyltransferase 5)
- ASXL1 (ASXL transcriptional regulator 1)
- GSK3B (glycogen synthase kinase 3 beta)
- PGAM1 (phosphoglycerate mutase 1)
- MNT (MAX network transcriptional repressor)
- CDK1 (cyclin dependent kinase 1)
- SRA1 (steroid receptor RNA activator 1)
- RANBP2 (RAN binding protein 2)
- TRA2B (transformer 2 beta homolog)
- C1QBP (complement C1q binding protein)
- MACF1 (microtubule actin crosslinking factor 1)
- CEBPB (CCAAT enhancer binding protein beta)
- RUNX1T1 (RUNX1 partner transcriptional co-repressor 1)
- PSMD10 (proteasome 26S subunit, non-ATPase 10)
- FBXW7 (F-box and WD repeat domain containing 7)
- SLC25A11 (solute carrier family 25 member 11)
- GRIN3A (glutamate ionotropic receptor NMDA type subunit 3A)
- SRY (sex determining region Y)
- SHARPIN (SHANK associated RH domain interactor)
- ITGAX (integrin subunit alpha X)
- PIAS1 (protein inhibitor of activated STAT 1)
- HNF1A (HNF1 homeobox A)
- TRIB1 (tribbles pseudokinase 1)
- CHD1 (chromodomain helicase DNA binding protein 1)
- RFC1 (replication factor C subunit 1)
- SP110 (SP110 nuclear body protein)
- MCM5 (minichromosome maintenance complex component 5)
- RBL1 (RB transcriptional corepressor like 1)
- SKP2 (S-phase kinase associated protein 2)
- JDP2 (Jun dimerization protein 2)
- CAPN2 (calpain 2)
- CDK2 (cyclin dependent kinase 2)
- NFATC4 (nuclear factor of activated T cells 4)
- MSX2 (msh homeobox 2)
- GATA2 (GATA binding protein 2)
- SPTBN1 (spectrin beta, non-erythrocytic 1)
- NCOA3 (nuclear receptor coactivator 3)
- RAB34 (RAB34, member RAS oncogene family)
- CSF3R (colony stimulating factor 3 receptor)
- JUN (Jun proto-oncogene, AP-1 transcription factor subunit)
- RB1 (RB transcriptional corepressor 1)
- SOX10 (SRY-box transcription factor 10)
- E2F1 (E2F transcription factor 1)
- CDK6 (cyclin dependent kinase 6)
- NCOA6 (nuclear receptor coactivator 6)
- HDAC1 (histone deacetylase 1)
- POLR1E (RNA polymerase I subunit E)
- CDK4 (cyclin dependent kinase 4)
- SPI1 (Spi-1 proto-oncogene)
- MAPK3 (mitogen-activated protein kinase 3)

Gene list: CEBPA
